Organism: Arabidopsis thaliana
Source: Gene Ontology annotations
Aspect: molecular function
Evidence codes: IEA electronic annotation

Genes annotated directly: enables, IEA (48):
- ALATS (Alanyl-tRNA synthetase)
- AT1G09620
- AT1G17960 (Threonyl-tRNA synthetase)
- AT1G27160 (valyl-tRNA synthetase / valine-tRNA ligase-like protein)
- AT1G28350 (Nucleotidylyl transferase superfamily protein)
- AT1G29870 (tRNA synthetase class II (G, H, P and S) family protein)
- AT1G29880
- AT1G66530 (Arginyl-tRNA synthetase, class Ic)
- AT1G68420 (Class II aaRS and biotin synthetases superfamily protein)
- AT2G33840 (Tyrosyl-tRNA synthetase, class Ib, bacterial/mitochondrial)
- AT3G04600 (Nucleotidylyl transferase superfamily protein)
- AT3G16565 (threonyl and alanyl tRNA synthetase second additional domain-containing protein)
- AT3G30805
- AT3G56300 (Cysteinyl-tRNA synthetase, class Ia family protein)
- AT3G58140 (phenylalanyl-tRNA synthetase class IIc family protein)
- AT3G62120 (Class II aaRS and biotin synthetases superfamily protein)
- AT4G10320 (tRNA synthetase class I (I, L, M and V) family protein)
- AT4G13780
- AT4G26870
- AT4G31180
- AT4G33760 (tRNA synthetase class II (D, K and N) family protein)
- AT4G39280
- AT5G19720 (Ribosomal protein L25/Gln-tRNA synthetase, anti-codon-binding domain-containing protein)
- AT5G26710 (Glutamyl/glutaminyl-tRNA synthetase, class Ic)
- AT5G26830 (Threonyl-tRNA synthetase)
- AT5G27470
- AT5G38830 (Cysteinyl-tRNA synthetase, class Ia family protein)
- ATKRS-1 (lysyl-tRNA synthetase 1)
- emb1027 (Arginyl-tRNA synthetase, class Ic)
- EMB1030 (Alanyl-tRNA synthetase, class IIc)
- EMB2247 (protein EMBRYO DEFECTIVE 2247)
- EMB2369 (tRNA synthetase class I (I, L, M and V) family protein)
- EMB2761
- EMB2768 (Tyrosyl-tRNA synthetase, class Ib, bacterial/mitochondrial)
- ERS (glutamate tRNA synthetase)
- NS1
- NS2 (asparaginyl-tRNA synthetase 2)
- OVA1
- OVA2 (tRNA synthetase class I (I, L, M and V) family protein)
- OVA4 (Nucleotidylyl transferase superfamily protein)
- OVA5 (Lysyl-tRNA synthetase, class II)
- OVA6 (Class II aaRS and biotin synthetases superfamily protein)
- OVA9
- SRS (Seryl-tRNA synthetase)
- SYCO ARATH (Cysteinyl-tRNA synthetase, class Ia family protein)
- SYNC1
- SYNC3
- TWN2

Further genes annotated to more specific terms (10):
AT1G18130, AT1G72550, AT3G02760, AT3G23145, AT3G30770, AT5G02680, AT5G03406, AT5G10880, EDD1, HRS1

GO term: aminoacyl-tRNA ligase activity
Catalysis of the formation of aminoacyl-tRNA from ATP, amino acid, and tRNA with the release of diphosphate and AMP.
Identifier: GO:0004812
Synonyms: aminoacyl-tRNA synthetase activity
Parent terms: is a ligase activity, forming carbon-oxygen bonds; is a catalytic activity, acting on a tRNA
Child terms with annotated genes: alanine-tRNA ligase activity (3); arginine-tRNA ligase activity (2); aspartate-tRNA ligase activity (3); asparagine-tRNA ligase activity (5); cysteine-tRNA ligase activity (3); glutamate-tRNA ligase activity (2); glutamine-tRNA ligase activity (2); glycine-tRNA ligase activity (3); histidine-tRNA ligase activity (3); isoleucine-tRNA ligase activity (3); leucine-tRNA ligase activity (2); lysine-tRNA ligase activity (2); methionine-tRNA ligase activity (3); phenylalanine-tRNA ligase activity (3); proline-tRNA ligase activity (3); serine-tRNA ligase activity (2); threonine-tRNA ligase activity (4); tryptophan-tRNA ligase activity (2); tyrosine-tRNA ligase activity (3); valine-tRNA ligase activity (3)
